response to amino acid
Macaca mulatta, Gene Ontology annotations

Any process that results in a change in state or activity of a cell or an organism (in terms of movement, secretion, enzyme production, gene expression, etc.) as a result of an amino acid stimulus. An amino acid is a carboxylic acids containing one or more amino groups.

Identifier: GO:0043200
Synonyms: response to amino acid stimulus
Parent terms: is a response to acid chemical
Child terms with annotated genes: response to L-leucine (10); cellular response to amino acid stimulus (41); response to L-glutamate (2); response to L-arginine (2); response to methionine (4); response to glycine (1)
Aspect: biological process
Evidence codes: IEA electronic annotation

Genes annotated directly: involved in, IEA (6):
- MEAK7 (MTOR associated protein, eak-7 homolog)
- GLRA4 (glycine receptor alpha 4)
- GPRC6A (G protein-coupled receptor class C group 6 member A)
- RRAGD (Ras related GTP binding D)
- RRAGC (Ras related GTP binding C)
- MTOR (mechanistic target of rapamycin kinase)

Further genes annotated to more specific terms (41):
LARS1, RRAGB, ATP6V1D, TUBA4A, RBX1, EP300, SAMTOR, ATP6V1E1, SCARF2, GLRA2, CPEB3, SESN1, SPAAR, RPTOR, LAMTOR4, ATP6V0D1, CASTOR1, GLRA1, ATP6AP1, SH3BP4, TMBIM6, CAPN2, A0A5F8AJF2, CASTOR2, RRAGA,
LAMTOR3, SESN2, LAMTOR1, CUL3, GRIN1, UBR1, SLC38A9, NEURL1, KLHL22, MAT2A, IPO5, SESN3, UBR2, LAMTOR2, LAMTOR5, PRMT1
